Organism: Homo sapiens
Source: Gene Ontology annotations
Aspect: molecular function
Evidence codes: IDA direct assay; IEA electronic annotation

Genes annotated directly (3):
- HDAC1 (histone deacetylase 1): enables, IDA PMID:35044827; IEA
- HDAC2 (histone deacetylase 2): enables, IDA PMID:35044827; IEA
- HDAC3 (histone deacetylase 3): enables, IDA PMID:35044827; IDA (has input NBN; part of negative regulation of double-strand break repair via homologous recombination) PMID:38961290; IEA

GO term: protein lysine delactylase activity
Catalysis of the reaction: H2O + N6-lactoyl-L-lysyl-[protein] = (S)-lactate + L-lysyl-[protein].
Identifier: GO:0160216
Parent terms: is a catalytic activity, acting on a protein; is a deacylase activity
